microRNA set: NONHSAG014879
Species: Homo sapiens
Database: miEAA, NPInter mature

microRNAs (13):
- hsa-miR-130a-3p
- hsa-miR-130b-3p
- hsa-miR-200c-3p
- hsa-miR-301a-3p
- hsa-miR-301b-3p
- hsa-miR-33a-3p
- hsa-miR-33b-3p
- hsa-miR-3666
- hsa-miR-4295
- hsa-miR-452-3p
- hsa-miR-454-3p
- hsa-miR-4676-3p
- hsa-miR-892c-3p
